Keratoconjunctivitis
Homo sapiens, Enrichr library PheWeb 2019

Set type: genes mapped to variants associated with a trait
Resource: http://pheweb.sph.umich.edu/

Genes (25):
CNR1, KLHL29, FREM3, GALNT18, RERGL, STUM, KIAA1671, RASEF, RNGTT, SLITRK3, SRSF12, ZBTB20, USH2A, IRS1, MGAT5, PHACTR1, TIGIT, MYO1D, BOD1L1, CDH2, SI, PABPC4L, PM20D2, SPNS3, SNRNP48
